ClinVar 2025
Organism: Homo sapiens
Source: Enrichr
Each entry lists genes associated with a disease.

## CEREBRAL CAVERNOUS MALFORMATION
Genes: ANKIB1, PDCD10, KRIT1, SERPINI1, CCM2

## CEREBROOCULOFACIOSKELETAL SYNDROME
Genes: ERCC1, KLC3, ERCC5, ERCC2, ERCC6, POLR1G, BIVM-ERCC5

## CHARCOT-MARIE-TOOTH DISEASE DOMINANT INTERMEDIATE
Genes: INF2, YARS1, MPZ, GNB4, SDHC, DNM2

## CHILDHOOD NEOPLASM
Genes: STK11, RAD51D, CHEK2, ATM, SDHA

## CHILDHOOD ONSET HEARING LOSS
Genes: SPTLC1, WFS1, MYO15A, CDH23, ILDR1, PCDH15, TMPRSS3

## CHOREA
Genes: CSTB, GPR88, GNAO1, RTN4IP1, NKX2-1, FRRS1L, RHOBTB2

## CHRONIC GRANULOMATOUS DISEASE
Genes: NCF2, NCF4, CYBB, CYBA, NCF1

## CLASSIC CONGENITAL ADRENAL HYPERPLASIA DUE TO 21-HYDROXYLASE DEFICIENCY
Genes: CYP17A1, TNXB, CYP11A1, CYP21A2, VDAC2

## CLEFT LIP/PALATE
Genes: SELENON, TBL1XR1, FZR1, ZEB2, SYNE1, PTPN11

## COBALAMIN C DISEASE
Genes: LMBRD1, ABCD4, PRDX1, MMACHC, MMADHC

## COCKAYNE SYNDROME
Genes: PGBD3, ERCC4, ERCC8, ERCC6, NDUFAF2

## COENZYME Q10 DEFICIENCY
Genes: COQ2, COQ8A, PDSS2, PDSS1, APTX

## COLONIC NEOPLASM
Genes: PROC, MLH1, ATM, MRE11, PALB2, MUTYH, TP53

## COMBINED IMMUNODEFICIENCY
Genes: CARMIL2, CLSTN1, ARPC1B, IL2RG, RAG1, RAG2

## COMBINED PITUITARY HORMONE DEFICIENCY
Genes: POU1F1, LHX4, LHX3, CHMP2B, HESX1, OTX2

## COMPLEX CORTICAL DYSPLASIA
Genes: TUBB2B, KIF2A, KIF5C, TUBB3, TUBB, TUBB2A, TUBG1, BPHL

## CONDUCTION DISORDER OF THE HEART
Genes: RYR2, TTR, KCNQ1, FLNC, CASQ2, DMD, ANK2, MYH7

## CONGENITAL ADRENAL HYPERPLASIA
Genes: CYP17A1, TNXB, CYP21A2, CYP11B1, HSD3B2, VDAC2

## CONGENITAL ANEURYSM OF ASCENDING AORTA
Genes: ACTA2, PKD1, FOXE3, LOX, MYH11, FBN1, MYLK

## CONGENITAL ANOMALIES OF KIDNEY AND URINARY TRACT
Genes: DSTYK, NRIP1, UPK3A, PAX2, TBX18

## CONGENITAL BILE ACID SYNTHESIS DEFECT
Genes: HSD3B7, ABCD3, AKR1D1, AMACR, ACOX2, SLC45A2, CYP7B1

## CONGENITAL DYSERYTHROPOIETIC ANEMIA
Genes: CDAN1, SEC23B, KLF1, CDIN1, KIF23, GCDH

## CONGENITAL FIBROSIS OF EXTRAOCULAR MUSCLES
Genes: TUBB3, KIF21A, HRAS, NES, MYH10, TUBA1A, LRRC56

## CONGENITAL HYPOTHYROIDISM
Genes: DUOX2, IYD, TG, TPO, TUBB, SLC5A5, TSHB, TSHR

## CONGENITAL ICHTHYOSIFORM ERYTHRODERMA
Genes: TGM1, ALOX12B, CYP4F22, PNPLA1, ALOXE3

## CONGENITAL MUSCULAR DYSTROPHY
Genes: DPM2, LMNA, RYR1, FKBP14, POMT1, CAPN3, INPP5K, MYH7

## CONGENITAL SENSORINEURAL HEARING IMPAIRMENT
Genes: KARS1, MYO15A, ILDR1, MITF, USH2A, POU4F3, TECTA

## CONGESTIVE HEART FAILURE
Genes: RYR2, TTR, MYL2, PRKAG2, ANK2, VCL

## CORNELIA DE LANGE SYNDROME
Genes: BRD4, RAD21, NIPBL, KMT2A, HDAC8, SMC3

## CORTICAL DYSPLASIA
Genes: KIF26A, KIF5C, CTNNA2, TSC1, CAMSAP1, SLC25A23

## CRANIOECTODERMAL DYSPLASIA
Genes: IFT43, TGFB3, WDR19, IFT122, WDR35, MATN3

## CRANIOSYNOSTOSIS
Genes: ADAMTSL4, ZIC1, ALX4, ETF1, MSX2, SMAD6, FGFR3, FGFR2

## CYSTIC FIBROSIS
Genes: TGFB1, FCGR2A, SERPINA1, EPHX1, CFTR, CLN6, PIK3CG

## DANDY-WALKER SYNDROME
Genes: PUS3, MPG, DPH1, HYLS1, PIBF1, ARMC9, BRAF, PPP1CB

## DECREASED TOTAL LYMPHOCYTE COUNT
Genes: KIF11, POLR3C, ATP6AP1, SLC34A1, ZC3H3, CCNQ

## DECREASED TOTAL NEUTROPHIL COUNT
Genes: KIF11, POLR3C, ATP6AP1, CLPB, SLC34A1, ZC3H3, CCNQ, ELANE

## DEEP VENOUS THROMBOSIS
Genes: PROC, F9, SERPINC1, PLG, F5, FGA

## DEJERINE-SOTTAS DISEASE
Genes: GJB1, EGR2, PRX, PXMP2, MPZ

## DELAYED GROSS MOTOR DEVELOPMENT
Genes: MECP2, RYR1, CACNA1A, COG4, MUSK, SCN4A, DYNC1H1

## DEMENTIA
Genes: MAPT, GBE1, PSEN1, GBA1, MRE11, DNMT1, GPHN

